# immunodeficiency 47

Organism: Caenorhabditis elegans
Source: Alliance of Genome Resources disease annotations
Evidence codes: IEA electronic annotation

A primary immunodeficiency disease characterized by liver dysfunction, recurrent bacterial infections, hypogammaglobulinemia, and defective glycosylation of serum proteins that has material basis in hemizygous mutation in the ATP6AP1 gene on chromosome Xq28.

Associated genes (1):
- vha-19 (V-type proton ATPase subunit S1): implicated via orthology, IEA based on ATP6AP1 (Hsa)

Identifier: DOID:0112002
Synonyms: ATP6AP1-RELATED DISORDER; CDG2S; CDG IIs; CDGIIs; congenital disorder of glycosylation, type IIs; IMD47
Parent terms: is a congenital disorder of glycosylation type II; is a X-linked recessive disease; is a primary immunodeficiency disease
